# chr15 89850637 89884030

Organism: Homo sapiens
Source: miEAA, miRBase Cluster precursor

microRNAs (2):
hsa-mir-5009, hsa-mir-5094
